Acanthophis sp. Seram: curated Gene Ontology annotations
Source: UniProt-GOA
Evidence codes: IDA direct assay

A2-type glycerophospholipase activity (molecular function, GO:0004623)
- P85060 (Phospholipase A2 acanmyotoxin-2): enables, IDA PMID:16242671
- P85061 (Phospholipase A2 acanmyotoxin-3): enables, IDA PMID:16242671

extracellular region (cellular component, GO:0005576)
- P85060: located in, IDA PMID:16242671
- P85061: located in, IDA PMID:16242671

regulation of muscle contraction (biological process, GO:0006937)
- P85060: involved in, IDA PMID:16242671
- P85061: involved in, IDA PMID:16242671
